Organism: Homo sapiens
Source: DSigDB
Evidence: PubChem bioassay activity

Targets (2):
- AHR (aryl hydrocarbon receptor): Potency 21.6899 uM; AhR Potency (uM) 33.0147 uM; AhR Potency (uM) 36.4132 uM; Potency 61.0063 uM
- ESR1 (estrogen receptor 1): Potency 3.467 uM; Ratio Potency (uM) 16.404 uM

Compound: 4-Bromoaniline
